Organism: Homo sapiens
Source: Enrichr library CellMarker 2024
Set type: marker genes of a cell type
Resource: http://bio-bigdata.hrbmu.edu.cn/CellMarker/

Genes (16):
COL1A1, COL1A2, COL25A1, COL3A1, DCN, DDR2, FN1, LUM, MYL12B, MYLK, PDGFRA, PDGFRB, S100A4, SPP1, THY1, VIM

Set: Fibroblast Kidney Human
